delayed rectifier potassium channel activity (GO:0005251)
Mus musculus, miEAA, GO Annotations indirect mature

microRNAs (44):
- mmu-let-7b-5p
- mmu-miR-124-3p
- mmu-miR-129-5p
- mmu-miR-149-5p
- mmu-miR-15a-5p
- mmu-miR-181a-5p
- mmu-miR-1897-5p
- mmu-miR-1912-5p
- mmu-miR-24-3p
- mmu-miR-26a-5p
- mmu-miR-297a-5p
- mmu-miR-301b-3p
- mmu-miR-3065-5p
- mmu-miR-30e-5p
- mmu-miR-3105-5p
- mmu-miR-3110-3p
- mmu-miR-329-3p
- mmu-miR-342-3p
- mmu-miR-3470b
- mmu-miR-34b-5p
- mmu-miR-362-3p
- mmu-miR-362-5p
- mmu-miR-365-3p
- mmu-miR-377-3p
- mmu-miR-425-5p
- mmu-miR-466d-5p
- mmu-miR-466f-3p
- mmu-miR-466i-3p
- mmu-miR-466i-5p
- mmu-miR-466k
- mmu-miR-466l-5p
- mmu-miR-466m-3p
- mmu-miR-466o-3p
- mmu-miR-466q
- mmu-miR-467f
- mmu-miR-5101
- mmu-miR-541-5p
- mmu-miR-582-5p
- mmu-miR-590-3p
- mmu-miR-669c-3p
- mmu-miR-669m-3p
- mmu-miR-686
- mmu-miR-7b-5p
- mmu-miR-9-5p
